GO term: chromatin lock complex
Species: Sus scrofa
Database: Gene Ontology annotations
Description: A chromatin silencing complex that binds and bridges separate nucleosomal histones resulting in heterochromatin assembly and chromatin looping.
Identifier: GO:0061793
Parent terms: is a chromatin silencing complex
Aspect: cellular component
Evidence codes: IEA electronic annotation

Genes annotated directly (1):
- RB1 (RB transcriptional corepressor 1): part of, IEA
